GO term: negative regulation of ubiquitin protein ligase activity
Species: Arabidopsis thaliana
Database: Gene Ontology annotations
Description: Any process that stops, prevents or reduces the frequency, rate or extent of ubiquitin protein ligase activity.
Identifier: GO:1904667
Synonyms: down regulation of protein ubiquitination activity; down regulation of ubiquitin ligase activity; down regulation of ubiquitin protein ligase activity; down-regulation of protein ubiquitination activity; down-regulation of ubiquitin ligase activity; down-regulation of ubiquitin protein ligase activity
Parent terms: is a negative regulation of ubiquitin-protein transferase activity; is a regulation of ubiquitin protein ligase activity
Aspect: biological process
Evidence codes: IMP mutant phenotype

Genes annotated directly (2):
- UVI4 (uv-b-insensitive 4): involved in, IMP PMID:22899078
- UVI4-LIKE (UV-B-insensitive 4-like protein): involved in, IMP PMID:22899078
